Organism: Xenopus tropicalis
Source: Alliance of Genome Resources disease annotations
Evidence codes: IEA electronic annotation

Associated genes (4):
- cat.3 (catalase, gene 3): marker via orthology, IEA based on CAT (Hsa)
- cat.2 (catalase, gene 2): marker via orthology, IEA based on CAT (Hsa)
- pecam1 (platelet and endothelial cell adhesion molecule 1): marker via orthology, IEA based on PECAM1 (Hsa)
- cat (catalase, gene 1): marker via orthology, IEA based on CAT (Hsa)

Disease: chronic venous insufficiency
A venous insufficiency that is characterized by lower extremity swelling, hyperpigmentation, pruritus and venous ulceration caused by blood pooling in the veins.
Identifier: DOID:0050853
Synonyms: Chronic Venous Disease; Chronic Venous Insufficiencies
Parent terms: is a venous insufficiency
